# Notch receptor processing

Organism: Homo sapiens
Source: Harmonizome dataset GO Biological Process Annotations 2025
Set type: biological process
Association: gene-biological process associations from curated gene annotations
Measurement: association by literature curation

The series of successive proteolytic cleavages of the Notch protein, which result in an active form of the receptor. (Gene Ontology, GO_0007220)

Genes (8):
APH1A, APH1B, PSENEN, PSEN2, PSEN1, NCSTN, ADAM17, GALNT11

Link: http://amigo.geneontology.org/amigo/term/GO:0007220
